Organism: Caenorhabditis elegans
Source: WormEnrichr library PPI Hubs BioGRID 2018
Set type: interaction partners of the named gene

Genes (10):
- ubc-1 (Ubiquitin-conjugating enzyme E2 1)
- srlf-35 (SXP/RAL-2 family protein Ani s 5-like cation-binding domain-containing protein)
- lec-3 (32 kDa beta-galactoside-binding lectin lec-3;Galectin;gaLECtin)
- nekl-2 (Serine/threonine-protein kinase nekl-2)
- T06E6.10 (TIL domain-containing protein)
- apc-2 (Anaphase-promoting complex subunit 2)
- lin-2 (Protein lin-2)
- cest-24 (Carboxylic ester hydrolase)
- dyb-1 (Dystrobrevin-1)
- abu-10 (Activated in Blocked Unfolded protein response)

Gene set: gpd-3
